increased muscle cell glucose uptake
Mus musculus, Mouse Genome Informatics, Mammalian Phenotype annotations of single-gene genotypes

increased ability of muscle cells to take in glucose

Identifier: MP:0030021
Synonyms: enhanced muscle cell glucose uptake; improved muscle cell glucose uptake
Parent terms: is a increased cellular glucose import; is a abnormal muscle cell glucose uptake
Child terms with annotated genes: increased cardiac muscle cell glucose uptake (7); increased skeletal muscle cell glucose uptake (12)

Genes whose perturbation gives this phenotype (11):
- Nr1h2 (nuclear receptor subfamily 1, group H, member 2): Nr1h2<tm1.1Nph>/Nr1h2<tm1.1Nph> PMID:19996385
- Rarres2 (retinoic acid receptor responder (tazarotene induced) 2): Rarres2<tm1Yktk>/Rarres2<tm1Yktk> PMID:22355640
- Degs1 (delta 4-desaturase, sphingolipid 1): Degs1<Gt(OST368559)Lex>/Degs1<+> PMID:17339025
- Gatm (glycine amidinotransferase (L-arginine:glycine amidinotransferase)): Gatm<tm1.1Isb>/Gatm<tm1.1Isb> PMID:23026748
- Tbc1d4 (TBC1 domain family, member 4): Tbc1d4<tm1.1Arte>/Tbc1d4<tm1.1Arte> PMID:21195350
- Gnas (GNAS complex locus): Gnas<tm1Lsw>/Gnas<+> PMID:11274197
- Tnks (tankyrase, TRF1-interacting ankyrin-related ADP-ribose polymerase): Tnks<Gt(RRC239)Byg>/Tnks<Gt(RRC239)Byg> PMID:19651815
- Crtc3 (CREB regulated transcription coactivator 3): Crtc3<tm1Mmy>/Crtc3<tm1Mmy> PMID:21164481
- Ppara (peroxisome proliferator activated receptor alpha): Ppara<tm1Gonz>/Ppara<tm1Gonz> PMID:16054054
- Prkab2 (protein kinase, AMP-activated, beta 2 non-catalytic subunit): Prkab2<tm1.1Grst>/Prkab2<tm1.1Grst> PMID:20855892
- Ppp1r3c (protein phosphatase 1, regulatory subunit 3C): Ppp1r3c<tm1Adpr>/Ppp1r3c<tm1Adpr>

Further genes annotated to more specific terms (18):
Abcc9, Abhd6, Ank2, Cbl, Cd36, Cebpb, Epm2a, Fabp3, Inpp5k, Kcna3, Lmbrd1, Pik3r1, Plin5, Prkaa2, Prkca, Slc13a5, Thrb, Txnip
